Gene set: regulation of axon extension involved in axon guidance (GO:0048841)
Species: Danio rerio
Database: FishEnrichr library GO Biological Process 2018
Set type: genes annotated to a Gene Ontology biological process

Genes (38):
- smn1 (survival of motor neuron 1, telomeric)
- si:ch211-113g11
- sema3e (sema domain, immunoglobulin domain (Ig), short basic domain, secreted, (semaphorin) 3E)
- sema3g (semaphorin 3G)
- arl3l2 (ADP ribosylation factor like GTPase 3, like 2)
- si:dkey-49n23
- sema4e (semaphorin 4e)
- sema4ab (sema domain, immunoglobulin domain (Ig), transmembrane domain (TM) and short cytoplasmic domain, (semaphorin) 4Ab)
- sema3ga (sema domain, immunoglobulin domain (Ig), short basic domain, secreted, (semaphorin) 3Ga)
- sema4d (sema domain, immunoglobulin domain (Ig), transmembrane domain (TM) and short cytoplasmic domain, (semaphorin) 4D)
- sema4bb (sema domain, immunoglobulin domain (Ig), transmembrane domain (TM) and short cytoplasmic domain, (semaphorin) 4Bb)
- sema5ba (sema domain, seven thrombospondin repeats (type 1 and type 1-like), transmembrane domain (TM) and short cytoplasmic domain, (semaphorin) 5Ba)
- si:ch211-129c21
- sema3fb (sema domain, immunoglobulin domain (Ig), short basic domain, secreted, (semaphorin) 3Fb)
- robo2 (roundabout, axon guidance receptor, homolog 2 (Drosophila))
- sema4gb (sema domain, immunoglobulin domain (Ig), transmembrane domain (TM) and short cytoplasmic domain, (semaphorin) 4Gb)
- sema5a (sema domain, seven thrombospondin repeats (type 1 and type 1-like), transmembrane domain (TM) and short cytoplasmic domain, (semaphorin) 5A)
- sema6cb (semaphorin 6Cb)
- wnt4 (wingless-type MMTV integration site family, member 4)
- sema3ab (sema domain, immunoglobulin domain (Ig), short basic domain, secreted, (semaphorin) 3Ab)
- ncaldb (neurocalcin delta b)
- sema4c (sema domain, immunoglobulin domain (Ig), transmembrane domain (TM) and short cytoplasmic domain, (semaphorin) 4C)
- sema7a (semaphorin 7A (JohnMiltonHagen blood group))
- sema3b (sema domain, immunoglobulin domain (Ig), short basic domain, secreted, (semaphorin) 3B)
- cxcl12a (C-X-C motif chemokine ligand 12a)
- sema5bb (sema domain, seven thrombospondin repeats (type 1 and type 1-like), transmembrane domain (TM) and short cytoplasmic domain, (semaphorin) 5Bb)
- sema3c (sema domain, immunoglobulin domain (Ig), short basic domain, secreted, (semaphorin) 3C)
- sema6d (semaphorin 6D)
- sema4ga (sema domain, immunoglobulin domain (Ig), transmembrane domain (TM) and short cytoplasmic domain, (semaphorin) 4Ga)
- arl3l1 (ADP ribosylation factor like GTPase 3, like 1)
- unc119a1 (unc-119 lipid binding chaperone a1)
- sema3aa (sema domain, immunoglobulin domain (Ig), short basic domain, secreted, (semaphorin) 3Aa)
- sema3fa (sema domain, immunoglobulin domain (Ig), short basic domain, secreted, (semaphorin) 3Fa)
- sema6bb (sema domain, transmembrane domain (TM), and cytoplasmic domain, (semaphorin) 6Bb)
- sema4ba (sema domain, immunoglobulin domain (Ig), transmembrane domain (TM) and short cytoplasmic domain, (semaphorin) 4Ba)
- sema3h (sema domain, immunoglobulin domain (Ig), short basic domain, secreted, (semaphorin) 3H)
- sema3gb (sema domain, immunoglobulin domain (Ig), short basic domain, secreted, (semaphorin) 3Gb)
- sema3d (sema domain, immunoglobulin domain (Ig), short basic domain, secreted, (semaphorin) 3D)
